Organism: Xenopus laevis
Source: Gene Ontology annotations
Aspect: molecular function
Evidence codes: IEA electronic annotation

Genes annotated directly (1):
- akr1d1.S (aldo-keto reductase family 1, member D1 S homeolog): enables, IEA

GO term: Delta4-3-oxosteroid 5beta-reductase activity
Catalysis of the reaction: a 3-oxo-5beta-steroid + NADP+ = a 3-oxo-Delta(4)-steroid + H+ + NADPH. The enzyme from human efficiently catalyzes the reduction of progesterone, androstenedione, 17alpha-hydroxyprogesterone and testosterone to 5beta-reduced metabolites; it can also act on aldosterone, corticosterone and cortisol, but to a lesser extent. The bile acid intermediates 7alpha,12alpha-dihydroxy-4-cholesten-3- one and 7alpha-hydroxy-4-cholesten-3-one can also act as substrates.
Identifier: GO:0047787
Synonyms: 3-oxo-5beta-steroid:NADP+ delta4-oxidoreductase activity; 3-oxo-Delta(4)-steroid 5-beta-reductase activity; 3-oxo-Delta4-steroid 5beta-reductase activity; Delta4-3-oxosteroid 5-beta-reductase activity
Parent terms: is a enone reductase activity
